piRNA binding
Macaca mulatta, Gene Ontology annotations

Binding to a piRNA, a Piwi-associated RNA, a 24- to 30-nucleotide RNA derived from repeat or complex DNA sequence elements and processed by a Dicer-independent mechanism.

Identifier: GO:0034584
Synonyms: Piwi-associated RNA binding
Parent terms: is a regulatory RNA binding
Aspect: molecular function
Evidence codes: IBA biological aspect of ancestor; IEA electronic annotation

Genes annotated directly (5):
- PIWIL3 (piwi like RNA-mediated gene silencing 3): enables, IEA; IBA
- PIWIL2 (piwi like RNA-mediated gene silencing 2): enables, IEA; IBA
- PIWIL1 (piwi like RNA-mediated gene silencing 1): enables, IEA; IBA
- HNRNPU (heterogeneous nuclear ribonucleoprotein U): enables, IEA
- PIWIL4 (piwi like RNA-mediated gene silencing 4): enables, IBA; IEA
